Organism: Mus musculus
Source: MSigDB 2026.2.Mm, GO molecular function

Members (17):
- Or1a1 (olfactory receptor family 1 subfamily A member 1)
- Or1a1b (olfactory receptor family 1 subfamily A member 1B)
- Or51e2 (olfactory receptor family 51 subfamily E member 2)
- Or5an1 (olfactory receptor family 5 subfamily AN member 1)
- Or5an10 (olfactory receptor family 5 subfamily AN member 10)
- Or5an11 (olfactory receptor family 5 subfamily AN member 11)
- Or5an1b (olfactory receptor family 5 subfamily AN member 1B)
- Or5an1c (olfactory receptor family 5 subfamily AN member 1C)
- Or5an9 (olfactory receptor family 5 subfamily AN member 9)
- Or6a2 (olfactory receptor family 6 subfamily A member 2)
- Vmn2r1 (vomeronasal 2, receptor 1)
- Vmn2r120 (vomeronasal 2, receptor 120)
- Vmn2r26 (vomeronasal 2, receptor 26)
- Vmn2r65 (vomeronasal 2, receptor 65)
- Vmn2r81 (vomeronasal 2, receptor 81)
- Vmn2r82 (vomeronasal 2, receptor 82)
- Vmn2r83 (vomeronasal 2, receptor 83)

Gene list: GOMF_G_PROTEIN_COUPLED_OLFACTORY_RECEPTOR_ACTIVITY
G protein-coupled olfactory receptor activity
Exact source: GO:0038022
